Organism: Mus musculus
Source: MSigDB 2026.2.Mm, GO biological process

Members (6):
- Pld3 (phospholipase D family member 3)
- Rab7b (RAB7B, member RAS oncogene family)
- Pld4 (phospholipase D family member 4)
- Ptprs (protein tyrosine phosphatase receptor type S)
- Ppt1 (palmitoyl-protein thioesterase 1)
- Gramd4 (GRAM domain containing 4)

Set: GOBP_NEGATIVE_REGULATION_OF_TOLL_LIKE_RECEPTOR_9_SIGNALING_PATHWAY
negative regulation of toll-like receptor 9 signaling pathway
Exact source: GO:0034164
